# LEF1 (lymphoid enhancer binding factor 1)

Organism: Homo sapiens
Source: ChEA3, Enrichr query co-occurrence library
Content: the 300 genes that most often appear with the factor in gene lists submitted for enrichment analysis

Co-occurring genes (297):
EGR1, ETS1, MYC, CXCR4, AURKB, FOS, BHLHE40, TCF7, VCAN, VIM, ID3, CXCL10, LRIG1, DUSP6, FN1, PXDN, MEF2C, IL7R, CCR7, GATA3, JUN, PTP4A3, NCOA3, CCND2, TGFBI,
THBS1, KLF4, BCL2, SMIM29, BCL11B, DLEC1, ANXA1, TNC, MYB, WNT5A, PRDM1, TXNIP, BACH2, SERPINE2, CDK6, CCND1, EBF1, RUNX1, SATB1, TCF7L2, DDR2, COL1A1, CDKN1A, CXXC1, CD44,
RGS2, CELSR1, EGR2, SERPINB8, ID2, KIT, SGK1, BCL11A, ATF3, MRTFA, PTGS2, CYP1B1, STAT1, IFITM1, MMP9, ARL4C, ZEB2, FYN, DUSP12, PLPPR3, EPHA4, MEIS1, ABLIM1, IGFBP5, FOXO1,
CXCL12, HEY1, MAFB, TRIB2, PDGFRA, HOOK2, FGFR1, CCN2, NELL2, NR4A2, HOOK1, RUNX2, TIMP3, RASGRP1, RORA, NRP1, MAF, DDIT4, SOX4, LGALS1, ITGA6, BCL6, VEGFA, SULF1, SPRY1,
IGFBP3, S1PR1, EPAS1, CEBPB, FOXP1, SOX9, CDH2, CCN1, SMAD3, ADM, COL5A1, SPARC, AXIN2, IRF1, RIPOR2, TGFBR2, IRF8, COL3A1, SLC2A3, BAMBI, ARHGDIB, TOP2A, GJA1, ACTN1, BMP2,
TGFBR3, JAG1, COL4A1, TNFAIP3, LCK, ITM2A, AKAP12, AFF3, SELL, ENC1, IGFBP2, RRM2, TOX4, HHAT, MEIS2, MT2A, ITM2C, ST6GAL1, CD74, COL1A2, DUSP4, PRKCH, CCL2, ETV5, IFITM3,
KLF2, ARID5B, IGFBP7, ATP1B1, SNAI2, BMP4, EFNB2, RUNX3, CADM1, SOCS3, ANXA2, ACTA2, BTG2, ID1, NOTCH1, SFRP1, PKN1, EGR3, DPYSL2, SMAD7, NIBAN1, PTN, CCL5, AHNAK, SOCS2,
ITGA4, PDPK1, SLC7A11, CA2, PPARG, S100A4, APOE, NT5E, CHST11, IGF1R, CD2, GBP2, PHLDA1, FOXC1, TNFRSF19, BASP1, PLAUR, TIMP1, ZFP36L1, NDRG1, MME, SLC40A1, EOMES, IKZF1, FLI1,
KLF6, PDE4B, GATD3, NFKBIA, KDR, NFIA, TPM1, BMP7, CDH11, CAV1, PCDH7, IL6ST, SLC2A1, CHEK2, ZFP36L2, LGALS13, GNG11, INHBA, PRKCB, IRS2, EGFR, JUNB, COL5A2, TINAGL1, CEBPD,
IGFBP4, THY1, PIK3R1, SEMA6A, EZH2, CTHRC1, NFIB, POSTN, EMP1, ITGB2, CEMIP2, TENT5C, NR2F2, SLC7A5, IER3, NFATC1, SULF2, ZBTB16, ADAM19, DOCK10, EDNRB, PMAIP1, LRRN3, CAMK4, SOX2,
ABCA1, FZD9, TGFB2, MYCN, RGCC, TESC, TGM2, CHST15, CD3D, GADD45B, MEST, PMEPA1, S100A6, LAPTM5, AUTS2, PXMP2, PBX1, FLT1, CENPF, FOSB, DUSP5, MECOM, LPAR1, HMGA2, LONP1,
TBX3, MMP2, ADAMTS1, FGFR2, MKI67, PDGFRB, STAT4, ZFP36, PRSS23, ADGRG1, FZR1, CDK1, RFTN1, SERPINE1, NFATC2, SEMA3C, NCAM1, PLXNC1, ETS2, IGF1, F2R, ENPP2
